# Kat5 (K(lysine) acetyltransferase 5)

Organism: Mus musculus
Source: TransmiR v3, ChIP-seq

Level 1: binding at a predicted promoter (31):
- mmu-mir-6926
- mmu-mir-339
- mmu-mir-6896
- mmu-mir-3535
- mmu-mir-1306
- mmu-mir-1933
- mmu-mir-7650
- mmu-mir-101c
- mmu-mir-1970b
- mmu-mir-93
- mmu-mir-7021
- mmu-mir-12197
- mmu-mir-5134
- mmu-mir-7658
- mmu-mir-6941
- mmu-mir-6965
- mmu-mir-3618
- mmu-mir-340
- mmu-mir-25
- mmu-mir-106b
- mmu-mir-8099-1
- mmu-mir-3057
- mmu-mir-688
- mmu-mir-6369
- mmu-mir-1893
- mmu-mir-8109
- mmu-mir-3086
- mmu-mir-3063
- mmu-mir-138-2
- mmu-mir-5119
- mmu-mir-6236

Level 2: binding at a promoter supported by high-throughput data (52):
mmu-mir-30c-1, mmu-let-7a-1, mmu-mir-677, mmu-mir-15b, mmu-mir-6958, mmu-mir-7a-1, mmu-mir-18a, mmu-mir-3064, mmu-mir-19a, mmu-mir-6961, mmu-mir-6967-2, mmu-mir-8094, mmu-mir-8092, mmu-mir-101b, mmu-mir-3971, mmu-mir-664, mmu-mir-5619, mmu-mir-1291, mmu-mir-19b-1, mmu-mir-7652, mmu-mir-30e, mmu-mir-3084-2, mmu-mir-20a, mmu-mir-3094, mmu-mir-186,
mmu-mir-92a-1, mmu-mir-7082, mmu-mir-3098, mmu-mir-16-2, mmu-mir-7064, mmu-mir-6977, mmu-let-7f-1, mmu-mir-6975, mmu-mir-6910, mmu-mir-6907, mmu-mir-7674, mmu-mir-7219, mmu-mir-17, mmu-let-7d, mmu-mir-7079, mmu-mir-151, mmu-mir-320, mmu-mir-1950, mmu-mir-301a, mmu-mir-7067, mmu-mir-3068, mmu-mir-6967-1, mmu-mir-1967, mmu-mir-7081, mmu-mir-3062,
mmu-mir-3091, mmu-mir-5622
